positive regulation of actin filament polymerization (GO:0030838)
Rattus norvegicus, miEAA, GO Annotations indirect mature

microRNAs (5):
rno-miR-133a-5p rno-miR-221-5p rno-miR-141-3p rno-miR-124-3p rno-miR-19b-3p
